Relations of Homo sapiens YPEL2 in curated interaction databases, through Pathway Commons

YPEL2 interacts with PICK1 (IntAct/BioGRID) [PMID 32296183]; SH2D4A (IntAct/BioGRID) [PMID 32296183]; SRPK1 (IntAct/BioGRID) [PMID 23602568]; SRPK2 (IntAct/BioGRID) [PMID 23602568]; TRIM25 (BioGRID) [PMID 29117863].